Organism: Homo sapiens
Source: Probes & Drugs

Targets (4):
- ALPL (alkaline phosphatase, biomineralization associated): biochemical pActivity 5.44
- AMPC: biochemical pActivity 4.1
- PTPN11 (protein tyrosine phosphatase non-receptor type 11): biochemical pActivity 4.8
- RORC (RAR related orphan receptor C): biochemical pActivity 4.6

Compound: ML088 Analog
